# ceramide catabolic process

Organism: Mus musculus
Source: Gene Ontology annotations
Aspect: biological process
Evidence codes: IBA biological aspect of ancestor; IDA direct assay; IEA electronic annotation; IMP mutant phenotype; ISO sequence orthology; ISS sequence or structural similarity

The chemical reactions and pathways resulting in the breakdown of ceramides, any N-acetylated sphingoid.

Genes annotated directly (6):
- Acer1 (alkaline ceramidase 1): acts upstream of or within, IDA PMID:12783875 | involved in, IMP PMID:27126290; IBA; IEA; ISO
- Acer2 (alkaline ceramidase 2): involved in, ISS; IBA; IEA; ISO
- Acer3 (alkaline ceramidase 3): involved in, IMP PMID:26474409; ISS; IEA; ISO
- Asah1 (N-acylsphingosine amidohydrolase 1): involved in, IMP PMID:23770692; IDA PMID:9653654; IEA; ISO
- Asah2 (N-acylsphingosine amidohydrolase 2): involved in, IDA PMID:10652340; IMP PMID:16126722; IMP PMID:16380386; IEA; 2 more
- Cel (carboxyl ester lipase): acts upstream of or within, IMP PMID:11733511 | involved in, IBA

Further genes annotated to more specific terms (15):
Arsa, Galc, Gba1, Gba2, Gla, Glb1, Gm2a, Hexa, Hexb, Lct, Neu1, Neu2, Neu3, Neu4, Psap

Identifier: GO:0046514
Synonyms: ceramide breakdown; ceramide catabolism; ceramide degradation
Parent terms: is a ceramide metabolic process; is a sphingolipid catabolic process
Child terms with annotated genes: ganglioside catabolic process (10); glycosylceramide catabolic process (6)
